Compound: Escitalopram oxalate
Species: Homo sapiens
Database: DSigDB
Evidence: approved drug, ChEMBL activity

Targets (1):
- KDM4A (lysine demethylase 4A): Potency 35481.3 nM
